Organism: Macaca mulatta
Source: Gene Ontology annotations
Aspect: biological process
Evidence codes: IEA electronic annotation

Genes annotated directly: involved in, IEA (5):
CASP3, TRAF1, TRAF2, ZDHHC5, ZDHHC9

GO term: positive regulation of pyroptotic inflammatory response
Any process that increases the frequency, rate or extent of a pyroptotic inflammatory response.
Identifier: GO:0140639
Parent terms: is a positive regulation of inflammatory response
Regulates: positively regulates pyroptotic inflammatory response
